Hypospadias
Homo sapiens, Enrichr library Jensen DISEASES

Set type: genes associated with a disease
Resource: http://diseases.jensenlab.org/

Genes (60):
AMH AR ATF3 ATP9B BBOX1 BMP7 BNC2 CYP11A1 CYP17A1 DHH DHX34 DMRT1 DMRT2 FGF10 FGF8 FGFR2 GGN GRAP HES3 HOXA13 HOXA2 HOXA3 HOXA4 HOXB6 HOXD13
HSA-MIR-136-5P HSD17B3 HSD3B1 HSD3B2 INSL3 LHCGR LMAN1L MAMLD1 MEMO1 MID1 MIR100HG NR0B1 NR5A1 PRY PRY2 PRYP3 PRYP4 PTER RNU105C SATB2 SHH SNORA73A SOX9 SRY TRIM17
UROD WTAP ZEB2 ZFY ZNF181 ZNF30 ZNF302 ZNF407 ZNF541 ZNF599
